# choanal atresia

Organism: Mus musculus
Source: Mouse Genome Informatics, Mammalian Phenotype annotations of single-gene genotypes

blockage of the back of the nasal passage by abnormal bony or soft tissue, usually due to failure of the bucconasal membrane to involute during development

Genes whose perturbation gives this phenotype (3):
- Tbx22 (T-box 22): Tbx22<tm1.1Sta>/Tbx22<tm1.1Sta> PMID:19648291; Tbx22<tm1.1Sta>/Y PMID:19648291
- Wbp11 (WW domain binding protein 11): Wbp11<em1Gcha>/Wbp11<+> PMID:33276377
- Aldh1a3 (aldehyde dehydrogenase family 1, subfamily A3): Aldh1a3<tm1.1Pcn>/Aldh1a3<tm1.1Pcn> PMID:14623956

Identifier: MP:0008970
Synonyms: internal nares atresia
Parent terms: is a abnormal internal nares morphology
